Organism: Homo sapiens
Source: Enrichr library DepMap WG CRISPR Screens Broad CellLines 2019
Set type: genes whose CRISPR knockout reduces the fitness of a cancer cell line
Resource: https://depmap.org/

Genes (345):
ABCG1, ACACA, ACLY, ACOT12, ACSL3, ACTR3, ALG5, ALG8, AMBRA1, AMER2, AP1G2, ARF1, ARF6, ARHGAP23, ARHGEF7, ARID1A, ARID3A, ASL, ATG2A, ATP5F1A, ATP5MG, ATP5PB, ATP5PF, ATP5PO, BCAN,
BEND3, BHLHA15, BLTP2, BOD1L1, BRIP1, BRMS1, BTAF1, CACNA1G, CACNB1, CAMLG, CASC3, CASTOR3P, CCDC12, CCDC144A, CCDC144NL, CCNC, CCP110, CD2BP2, CDK12, CDK4, CDRT15P3, CENPP, CEP55, CEP68, CEP97,
CEPT1, CFAP97D1, CLK2, CLPB, CNIH2, CNOT11, CNP, CNTNAP1, COA5, COG6, COG7, COQ7, CORO6, COX11, CPAMD8, CPAP, CRAMP1, CRIPT, CSDE1, CTAGE9, DERL2, DHX29, DHX30, DNAJA1, DNAJB12,
DNAJB6, DPF2, DPM1, DPPA2, DPPA5, DROSHA, EED, EGLN2, EHBP1L1, ELP4, EPC2, ERBB2, ERCC4, ESRRA, EXT1, FABP5, FAM89B, FANCF, FANCM, FDX2, FEM1A, FIBP, FLII, FMNL1, FOSL1,
FOXL2, FUBP1, GAB1, GAS2L2, GATAD1, GFPT1, GGNBP2, GGT1, GLRX3, GNG3, GOLGA8N, GPHRA, GPI, GPR179, GPR45, GPR61, GPRIN2, GRHL2, GRK2, GRN, GTF2H2, GTF2I, GTF3C3, H2AC18, H2BC10,
H2BC15, H2BC18, HAX1, HNRNPCL1, HNRNPF, HNRNPUL2, HOXB9, HTT, IGSF3, IHO1, INO80B, INTS12, IRF2BP2, ISYNA1, JTB, JUNB, KCNK4, KCTD10, KIF18B, KIF22, KIF2C, KLF5, KLF7, KMT2D, KNTC1,
KPNA6, KRT17, KRTAP19-3, KRTAP21-1, KRTAP5-9, LAMTOR1, LEO1, LIG3, LIN7C, LINC02875, LLPH, LRCH4, LSM10, LST1, LTB4R2, LTBP3, LYZL4, MAD2L1BP, MAP3K11, MCM10, MDH2, MED24, MED25, MEN1, MIMS1,
MPDU1, MRPL1, MRPL23, MRPS30, MSL1, MTCH2, MTF1, MTRNR2L1, MXRA7, MYO15A, MYO18A, NAA40, NAGLU, NCOA4, NDUFAF7, NDUFB7, NDUFS3, NDUFS8, NEUROG3, NFATC2IP, NGDN, NISCH, NPM3, NRDC, NUFIP1,
NUP58, OR4D1, OST4, OTX1, P3H4, PACS1, PACSIN3, PAGR1, PCED1B, PCGF2, PCNX3, PEF1, PEX1, PF4, PGPEP1, PIGH, PIGS, PIK3CA, PITRM1, PMM2, POTEC, PPM1J, PPME1, PPP1R14B, PROCA1,
PRODH, PRSS50, PSAT1, PSD4, PTCD1, PTDSS1, PYGM, RAB10, RAD54L, RASGRP2, RBM33, RBM4, RBM5, RBP3, RBSN, RCE1, RCOR2, RDM1, RELA, REXO2, RHEB, RNASEH2A, RNF123, RPL26L1, RPUSD4,
RRAGA, RRAGC, RSAD1, SCGB1D1, SCGB2A1, SCRN2, SCYL1, SEMA3F, SGCA, SGCE, SGPP1, SIPA1, SLBP, SLC25A28, SLC30A9, SLC35B2, SLX9, SMARCA4, SMURF2, SNRPA, SNRPB2, SOX15, SP2, SPAG5, SPDYC,
SPDYE1, SPNS1, SREBF1, SREK1, SSB, ST20, STN1, SUZ12, SYNPO2L, SYT15, SYVN1, SZT2, TAF6L, TBC1D28, TBC1D29P, TBKBP1, TBP, TFAP4, TGFBR1, TGFBR2, THUMPD1, TIMM17A, TLCD1, TLK2, TM7SF2,
TMED5, TMEM97, TOMM70, TP53I3, TRIP12, TRIP13, TRIT1, TRNP1, TRPV2, TTC7A, TULP1, TUSC2, TVP23C, TWF1, TYW1, TYW1B, UBE2G2, UCHL5, UPF3A, USE1, USH1G, VCPIP1, VKORC1L1, VPS26A, VPS37C,
VPS45, VPS50, VPS52, VPS54, WBP1L, WDR6, WDR83, WRAP53, WWTR1, XPOT, XRCC1, XYLT2, YAP1, YTHDF2, ZC3HC1, ZDHHC16, ZNF133, ZNF506, ZNHIT1, ZNRD2

Set: BICR 6
